Gene set: RORA 1 (human)
Species: Homo sapiens
Database: Enrichr library TRANSFAC and JASPAR PWMs
Set type: genes with a predicted binding motif of a transcription factor near the promoter
Resource: http://jaspar.genereg.net/html/DOWNLOAD/

Genes (107):
- ADAM12 (ADAM metallopeptidase domain 12)
- AKR1C2 (aldo-keto reductase family 1 member C2)
- ALG9 (ALG9 alpha-1,2-mannosyltransferase)
- ANKRD28 (ankyrin repeat domain 28)
- ARL6IP6 (ARF like GTPase 6 interacting protein 6)
- ATP6V1G2-DDX39B (ATP6V1G2-DDX39B readthrough (NMD candidate))
- BRD2 (bromodomain containing 2)
- C7orf33 (chromosome 7 open reading frame 33)
- CALCR (calcitonin receptor)
- CAP1 (cyclase associated actin cytoskeleton regulatory protein 1)
- CFAP100 (cilia and flagella associated protein 100)
- CORIN (corin, serine peptidase)
- CPLANE1 (ciliogenesis and planar polarity effector complex subunit 1)
- CYP21A2 (cytochrome P450 family 21 subfamily A member 2)
- DBNL (drebrin like)
- DDX39B (DExD-box helicase 39B)
- DOK3 (docking protein 3)
- DYNC1LI1 (dynein cytoplasmic 1 light intermediate chain 1)
- EDN2 (endothelin 2)
- EHMT2 (euchromatic histone lysine methyltransferase 2)
- FAM230C (family with sequence similarity 230 member C)
- FCGR1BP (Fc gamma receptor Ib, pseudogene)
- FLOT1 (flotillin 1)
- GDF2 (growth differentiation factor 2)
- GML (glycosylphosphatidylinositol anchored molecule like)
- GNL1 (G protein nucleolar 1)
- GPHRB (golgi pH regulator B)
- GPR161 (G protein-coupled receptor 161)
- GTPBP6 (GTP binding protein 6)
- HADH (hydroxyacyl-CoA dehydrogenase)
- HCG26 (HLA complex group 26)
- HCP5 (HLA complex P5)
- HLA-DQB1 (major histocompatibility complex, class II, DQ beta 1)
- HLA-E (major histocompatibility complex, class I, E)
- IGF2BP2-AS1 (IGF2BP2 antisense RNA 1)
- IL36B (interleukin 36 beta)
- KDF1 (keratinocyte differentiation factor 1)
- KIN (Kin17 DNA and RNA binding protein)
- LINC00319 (long independently transcribed non-coding RNA 319)
- LINC00685 (long independently transcribed non-coding RNA 685)
- LOC400958
- LOC401242
- LOC440563
- LOC647323
- LRRC38 (leucine rich repeat containing 38)
- LSM2 (LSM2 homolog, U6 small nuclear RNA and mRNA degradation associated)
- MAGEA2B (MAGE family member A2B)
- MCMDC2 (minichromosome maintenance domain containing 2)
- MGAT1 (alpha-1,3-mannosyl-glycoprotein 2-beta-N-acetylglucosaminyltransferase)
- MILR1 (mast cell immunoglobulin like receptor 1)
- MIR129-1 (microRNA 129-1)
- MIR214 (microRNA 214)
- MIR2861 (microRNA 2861)
- MIR3648-1 (microRNA 3648-1)
- MIR3662 (microRNA 3662)
- MIR3687
- MIR4274 (microRNA 4274)
- MIR509-1 (microRNA 509-1)
- MIR509-2 (microRNA 509-2)
- MIR509-3 (microRNA 509-3)
- MIRLET7B (microRNA let-7b)
- MRPL37 (mitochondrial ribosomal protein L37)
- MTUS1 (microtubule associated scaffold protein 1)
- NBPF14 (NBPF member 14)
- NEU1 (neuraminidase 1)
- NPHS2 (NPHS2 stomatin family member, podocin)
- NRG1 (neuregulin 1)
- OR1A2 (olfactory receptor family 1 subfamily A member 2)
- ORMDL2 (ORMDL sphingolipid biosynthesis regulator 2)
- PAPSS1 (3'-phosphoadenosine 5'-phosphosulfate synthase 1)
- PFKFB3 (6-phosphofructo-2-kinase/fructose-2,6-biphosphatase 3)
- PNPLA6 (patatin like domain 6, lysophospholipase)
- POM121C (POM121 transmembrane nucleoporin C)
- PRRC2A (proline rich coiled-coil 2A)
- RBMS1 (RNA binding motif single stranded interacting protein 1)
- REXO1L1P (REXO1 like 1, pseudogene)
- REXO1L2P (REXO1 like 2, pseudogene)
- RFESD (Rieske Fe-S domain containing)
- RFLNB (refilin B)
- RFX8 (regulatory factor X8)
- RNF141 (ring finger protein 141)
- RNF39 (ring finger protein 39)
- ROPN1L (rhophilin associated tail protein 1 like)
- SDAD1 (SDA1 domain containing 1)
- SLC25A26 (solute carrier family 25 member 26)
- SLC30A7 (solute carrier family 30 member 7)
- SNORD116-16 (small nucleolar RNA, C/D box 116-16)
- SNX5 (sorting nexin 5)
- SPATC1L (spermatogenesis and centriole associated 1 like)
- TCF19 (transcription factor 19)
- TMEM259 (transmembrane protein 259)
- TMEM62 (transmembrane protein 62)
- TMX2 (thioredoxin related transmembrane protein 2)
- TMX2-CTNND1 (TMX2-CTNND1 readthrough (NMD candidate))
- TNF (tumor necrosis factor)
- TNXB (tenascin XB)
- TP53TG3B (TP53 target 3B)
- TRIM26 (tripartite motif containing 26)
- TRIM40 (tripartite motif containing 40)
- TRIM47 (tripartite motif containing 47)
- TTC21A (tetratricopeptide repeat domain 21A)
- VARS1 (valyl-tRNA synthetase 1)
- VCX (variable charge X-linked)
- WASHC2A (WASH complex subunit 2A)
- ZFP57 (ZFP57 zinc finger protein)
- ZNF292 (zinc finger protein 292)
- ZNF627 (zinc finger protein 627)
